PMC7569567 F2
Homo sapiens, Enrichr library PFOCR Pathways 2023

Study: PMC7569567
Set type: genes read from a pathway figure of a published paper
Resource: https://pfocr.wikipathways.org/

Genes (15):
- IFNG (interferon gamma)
- IL20 (interleukin 20)
- IL22 (interleukin 22)
- IL22B
- JAK2 (Janus kinase 2)
- JAK3 (Janus kinase 3)
- LIF (LIF interleukin 6 family cytokine)
- OSM (oncostatin M)
- STAT1 (signal transducer and activator of transcription 1)
- STAT2 (signal transducer and activator of transcription 2)
- STAT3 (signal transducer and activator of transcription 3)
- STAT4 (signal transducer and activator of transcription 4)
- STAT6 (signal transducer and activator of transcription 6)
- TSLP (thymic stromal lymphopoietin)
- TYK2 (tyrosine kinase 2)
